# SREBP-SCAP-Insig complex (GO:0032937)

Organism: Rattus norvegicus
Source: miEAA, GO Annotations indirect mature

microRNAs (3):
rno-miR-29a-3p, rno-miR-29b-3p, rno-miR-29c-3p
